Organism: Mus musculus (genes given as human orthologs)
Source: Harmonizome dataset ENCODE Transcription Factor Binding Site Profiles (part 1 of 2)
Set type: transcription factor binding site profile
Association: gene-transcription factor binding site profile associations by binding of transcription factor near transcription start site of gene in cell line
Measurement: transcription factor DNA-binding by ChIP-seq

Genes (4214):
PPWD1, MRPL2, SARM1, DMAC2L, PUS3, DPH6, NFS1, AGK, HSPA8, SKP1, COX16, ARSJ, MOB1A, MORC2, MCM7, NUFIP2, VTI1B, RBMXL1, MIIP, PSMG4, THCYTX, OXSR1, SLC39A14, IFT38, AEN,
TVP23B, TRIT1, TARBP1, TBP, LAMTOR2, SF3B2, CALM1, IVNS1ABP, LAPTM4A, SP4, SNORD35A, TKFC, KCTD11, UBE2F, TST, EIF1AD, SMAD2, UBN1, ADRM1, PLTP, MIR18A, POLR3B, PYURF, PARP6, SNRPC,
AP1G1, TMEM185B, TUBB3, SNHG7, BCLAF1, TPD52L2, RNPS1, HSD17B12, AK2, POGK, KLHL17, CCNY, EID1, C6orf89, SFT2D2, MBOAT7, SPCS3, UQCC1, APEX1, RAI1, EP400, MPP4, HNRNPR, TMED2, EXTL2,
IFT70A, PTPN1, MRPL1, UPF3A, MRM1, ALDH9A1, STAT3, PXMP2, DARS1, OTUD1, SNORD43, SEPTIN11, BMS1, MCM5, AGTRAP, NACC1, GPR19, CTSA, SNORA17A, PNKD, NCLN, SUCLG2, KRT86, SERPINH1, FOXJ3,
ARV1, THG1L, NR6A1, METTL16, NDUFA12, LRRC58, NR1D1, ZC3H15, SHC1, PKD1, SUCLG1, EZH2, TMED3, PPP2CB, SC5D, PALM3, GNB1L, PSMB1, ATP5MG, SCRIB, SERF1A, RPS5, EIF2S2, PCNT, SMDT1,
ZNF565, CCNI, WDR55, SETD4, PPP4R2, NHP2, TMEM131L, TBC1D2, MRE11, NDUFS8, EHD1, ENO4, TXNDC5, IZUMO4, SLC38A10, CYP51A1, GGA3, C12orf57, TUBA1A, SPOUT1, COPS7B, WNT10B, ABCA3, COX10, PHF20,
PLAUR, CAPN10, TXN2, FDFT1, ACD, PCBD2, HERPUD2, GNAZ, ZFAT, SMPDL3B, ZC3H18, ISY1, RUMY1, GOLGA3, NES, PDGFB, MAT2A, PMS2, EIF2B5, SNX8, DUSP6, MRPL22, DUSP11, RPL23, RECQL,
MATR3, GCLM, DDX11, B3GNT2, DNAJC9, TMEM209, SNORD83B, GCC2, DYNC1LI2, CDC40, ACOX1, C8orf33, NOL9, COPS7A, TAF1D, NOTCH2, ANKRD26, LMNA, DCAF17, ACADSB, IGHMBP2, MRPL16, KDELR3, LEKR1, RMI2,
HSPG2, CTIF, CDK6, TBC1D32, MRTO4, RASSF1, SEPTIN7, SESTD1, TTLL4, ST6GAL1, CDK4, MZT1, MITF, JADE2, SLC25A29, CABIN1, GTF2A1, RPS9, HSBP1, ASB3, ZNF281, RRP7A, CCT2, C2orf42, GNPNAT1,
JTB, PPP1R3E, TRMT5, KLC4, MIR484, GGA1, PHGDH, SIX5, WDR74, MAPK1, SNRPD3, TMEM234, DXO, KIAA0586, PHACTR4, AUP1, MDM2, MFAP3L, POLR2B, AHCYL2, WDR89, PRPF6, HIRIP3, CCDC86, ZFP91,
WAC, NUDT6, ANKFY1, EIF3D, SNORA3A, SDF4, GPATCH8, TIGD2, POLR1HASP, SNORA7A, EXOC7, PIP4P2, PPM1A, PARL, TUBA1C, TUBGCP4, SOAT1, DUS2, TM9SF4, CCDC134, CDIN1, GOSR2, MCRS1, CS, PRPF3,
ZFP36L1, NDUFAF5, MAN2C1, PRUNE1, STN1, TSPAN15, PLXDC1, TARBP2, TMEM106C, CENPP, SHMT2, UQCRQ, NPPB, NAT9, COG8, SENP2, DDHD2, EEF1A1, CTDP1, VAMP3, CCND1, DUSP18, CD2BP2, UCHL3, EIF4EBP1,
TAF9, ZSWIM8, PDP1, GPR137C, CCZ1, H1-5, PPP1R13L, OXA1L, APBB1IP, FARSA, CEP120, PDIA5, USP10, PAXBP1, GALNTL6, EBNA1BP2, TMEM38A, THUMPD1, GLS2, DYNC2I2, SRXN1, CACNG1, RANGRF, SMAD7, LARS1,
PRICKLE1, RPL31, DFFB, NDUFA11, FANCM, HEXD, NRDE2, NOP56, TSPOAP1, MYL4, BCL9L, TTLL11, NUCLEOLIN, PLEKHA1, GJA1, CPSF1, PPP1R10, ZNF462, STX11, RPL23A, DPH1, ZNF280D, CD151, TMEM80, YLPM1,
ZNF213, GCN1, SEC23A, RPS6, HNRNPU, RNASEH1, DOLK, INO80, FXR2, P4HB, ZCWPW1, SNORD93, FOSL2, CREBRF, MTMR12, PSEN1, POLR3K, GPALPP1, CWC22, TTF1, ANKRD12, MUTYH, CIPC, MTCH1, IBA57,
UBQLN4, CEBPB, GUCD1, AKT1S1, DDIT4, ATP5MC1, E2F5, ATAD1, S100A1, GLS, DNAJC11, PRCP, DNAAF2, ANGPTL4, NAGK, DPYSL2, MTERF3, ABCF1, ARF3, HSF1, TRMO, MUS81, ZNF687, SOCS4, ICAM5,
GOSR1, SNORD42B, RIMOC1, ESYT1, ZNF623, PDSS1, LIMD1, RPL17, SMYD4, CYB5B, SSBP1, ZYX, PLEKHA4, HOXC13, PRKAR1A, CYP1B1, CMA1, FBP2, PRAG1, ANAPC10, NUDCD3, SLC35E2A, SNORA52, WDR45B, ENDOV,
FZD3, ARHGEF1, VCP, GPR155, LMBR1, CIB1, ELOVL1, CNOT4, CBX3, RCC2, FBXL5, PSMC2, MAGEB3, KCTD7, NFE2L2, PLXNB2, POGLUT2, MBD2, ZNF655, GINS3, CACYBP, AJUBA, TCAM1P, PLA2G6, CEP104,
PRP4K, RIOX2, ATP6V1H, CASC3, SLC50A1, FARS2, INO80B, NOL11, MAP2K7, PPP4R3A, FAM133B, TUBD1, GDPGP1, RGP1, TMPO, CROCC, INTS3, TIAL1, CKAP4, ADAMTS6, MALAT1, TRMT6, RAD23A, TUBA4A, MARCKS,
TSSC4, MRPS18A, CARM1, ADH5, NT5C, RPS23, PEX12, DNAJC14, ANTXR2, ATF7, GPRIN1, CIRBP, C1D, TEDC1, GTF3C6, MAP3K14, DNM3OS, CATSPERD, KIF26B, TRUB1, TICAM1, ATAD3A, CARHSP1, DNAAF10, BOLA2,
UBALD2, PELO, HOGA1, ZBTB25, AFAP1, PYGO2, EIF3H, EXT2, DOCK9, GET1, KCMF1, POLR1B, POLH, PSMD3, TIMM50, YARS2, NUBP1, C19orf53, RAF1, EEF2K, SPPL2B, LARP1, TFDP1, PEBP1, ACBD4,
TIPRL, STK35, MCRIP1, ATG16L1, CCS, TFAP4, DNAL4, DCPS, ABHD17A, LYRM1, MRPL52, COA3, RAE1, LRRC8A, TFIP11, BBS2, COX5A, UPF2, PSMC3IP, TACO1, KIF2C, PDLIM4, PYCR1, DIAPH1, KARS1,
PRAF2, MAGOHB, DNAJB11, HJURP, TBK1, CHMP6, ATP13A1, HUS1, SPAG7, NELFB, AASDH, CEP57L1, USP47, COA8, BBS5, NOP10, MRPS18B, CENPT, ECE2, IPO4, LRRC73, TOP1, SSBP4, UBE2Q1, DCUN1D3,
FASTKD4, ADORA2B, GUSB, CIART, TUBB4B, ABCC10, SENP3, KLHL30, SPTAN1, INIP, ZFPL1, DCUN1D1, CCNT1, NFXL1, INTS5, APPBP2, ERGIC1, LRRFIP1, NSMCE2, RPSA, DNPH1, TADA2A, MCEE, ZNF202, HHIPL1,
DDAH1, TMEM109, MAP3K12, SGCD, DDX49, VCF1, ABHD15, SLC38A2, LRATD2, ADPRH, EIF3B, IFT20, HMG20A, MBD3, EMP3, UFSP1, AKAP8, ANKRD46, BEND3, RAB5A, RAB21, AXIN1, PLAA, MYBL2, BOD1L1,
EDRF1, ATP5MC2, TAF5, SLK, ATP6V1C1, PPARGC1B, VPS26C, TWNK, MRPL34, AAAS, CNOT1, CLTA, SNORD73B, MED18, TRAF7, TRIM8, POU2F1, ZWINT, TMEM260, TSLIG3A, NFE2L1, RAD54B, TADA2B, ABHD16A, WTAP,
ZDHHC12, CENPS, H3C11, EIF4B, RHOBTB1, TMEM258, RPL19, FASTKD2, RAB2A, IWS1, ZMPSTE24, SLC9A9, HECTD3, TNS2, LMNB1, PPP1R15A, TIMM9, GID4, ZFYVE19, RCHY1, LSM1, IMMT, POLR3H, AP4M1, CSRNP2,
EMC4, FNDC3B, SAC3D1, KDM8, ECD, BMP2K, NIPBL, EXOSC2, YWHAQ, THADA, TTF2, CCDC88C, SQSTM1, UTP6, QRSL1, BLM, ARFRP1, SFPQ, TMEM192, RBCK1, SUGT1, IGF1, ENTHD1, TRDMT1, QSER1,
MANBAL, CCDC9B, FBXL15, SLC7A5, ZNHIT3, ZNF865, GTF3C4, ZFC3H1, GTF3A, PRKCA, ADISSP, SNRNP25, PAIP2, NPRL3, EWSR1, DDX17, F2R, DUS4L, ID3, SNX1, ZNF639, SELENOW, ANKRD28, HYPK, SRSF7,
PHB1, SPRYD3, TEX10, CTH, LETMD1, RPRD2, UBE2C, MMP23B, NEK4, UCK2, CCN1, SDC4, NKAPD1, RPL36AL, PRR3, GET3, RPL26, CYTH1, METTL4, ASPSCR1, MIRLET7I, MTHFD1L, IFT140, SLC38A12, TSR1,
PGGHG, SLC36A1, ENC1, GSN, AMACR, SASS6, ORAI2, SF3B6, SUPV3L1, NOP2, ELP5, DUSP14, AMD1P2, TOPORS, SLC25A46, NDC80, ESRRA, SLC39A9, SLC22A4, CHCHD4, SLC35B2, DPP8, PNO1, NPAT, BCL7B,
NSF, QPCTL, PIN4, BTF3L4, DRC8, BTBD9, USP14, YWHAE, ELP2, ARMC5, USP39, PFDN2, BOLA1, ATF7IP, ZBTB37, SNORD68, LRIG2, NSFL1C, MRPL42, ETS1, GALNT11, CTC1, STARD6, ZBTB43, M6PR,
PER3, DDX39A, HSPA9, DCP1A, EIF2S1, PUM2, RMDN3, PDCD2, SPART, NUP42, SFXN1, PRR12, R3HCC1, SPAG4, PRELID3B, LEMD2, NUP58, SLC35A4, MBTPS2, TKT, RPS6KA4, PPAN, COPS3, TUBB2B, RPP14,
VPS53, PRKAG1, MIR129-1, IARS1, FEM1C, BMPR2, GRN, PRKAG2, MYO19, IER5L, RFC5, TUBG1, HMGA2, DNAJA3, METAP1D, TAF1C, CTXN1, RPS6KA2, PTGR2, MRPL15, SCAMP4, TRA2B, SENP5, APBB3, HNRNPH1,
MAST2, MIMS1, ZSCAN12, SEC31A, EDF1, DYNLT4, CMC1, XRRA1, TELO2, BNIP1, EXOSC4, DDX19A, ORC2, RPL8, HCFC2, DCTN4, NUP107, TOP1MT, ORMDL1, OGFOD3, WDR62, RPIA, ZNF18, RNF121, PIP4P1,
UHRF1, RAD23B, TXNL4A, MRM3, TGFB3, FKBP10, RMDN1, CCDC137, SNHG5, NTAQ1, SAP18, CCAR2, ALG2, DHRS11, DENND1B, RPL13, NAF1, TBCCD1, WBP2, GLIPR2, TK1, NDUFV1, CIRSR, IRAK1BP1, SEC61A1,
WDR5, NUP214, BLOC1S1, PEAK1, SLC1A4, SNORA33, SCRN3, MBD6, SLC4A8, SMYD5, FSCN1, ENO1, PIP4K2B, TRIM35, TBC1D13, ALKBH7, CRY1, PPIL1, SEMA4C, SPRED2, HELQ, ARFGAP1, TNFRSF12A, SREBF2, RRAGC,
EFTUD2, AMZ2, VAV2, RFX5, TMEM97, MRPL48, ID1, ISG20, ZNF672, PRDX6, MTNR1A, PTP4A1, GORASP2, PMF1, PPIL4, THAP6, SLIRP, DENND5B, RPL38, RPRD1B, FAM149B1, L3MBTL2, SGTA, ANP32B, MTHFD2,
RALB, SLC7A1, RPS19, CTCF, PPCDC, NUDT8, TAF12, ADAMTS17, PUF60, UFM1, PTPN14, KDELR2, PYCR2, SLC35E3, TRNAU1AP, HAT1, CHTF8, SLC6A6, TMEM179B, LONP1, SLC52A2, EIF4G3, TEF, NDUFA13, ESYT2,
ECHDC3, PCBP4, MRPL35, USP1, LAP3, MRPL57, SLC35B1, LZTR1, TRAPPC5, SEC24C, HSP90AA1, GDI2, NFIX, SIX1, ATPSCKMT, RBBP4, RSL1D1, MTOR, SEH1L, CDC27, IMPDH1, FBXO5, EVA1C, SMG6, MLXIP,
TMTC3, MRPL41, WBP1L, TMEM167B, NRAS, TBC1D25, DSCC1, SNRPD2, JMY, NIFK, FOSL1, ATP5IF1, GAK, ICAM4, IPO5, RAD50, ABCF2, MARS2, ARPC1B, CCAR1, GLOD4, TUBE1, CXCL10, POLR2H, GNL1,
AQP5, RPL13A, SNORD100, FAM8A1, LYRM4, EIF3I, SAV1, ADPRS, ZGPAT, TFB1M, ATP5F1E, H2AC14, ZDHHC6, FANCF, TNFAIP1, TRUB2, LIAS, RUNX1, HDAC2, MRPL43, MBTPS1, TBCEL, SERPINB9, NME6, FNTA,
RPL11, FOXS1, MIR142, ENTR1, BIN3, PBDC1, USP6NL, VMAC, FBXL4, C9orf72, NUAK2, TANGO6, KDM3A, IPO13, KMT5B, SURF1, IMPDH2, CNPY2, BIRC6, U2SURP, KNSTRN, NEK8, HPS3, BRF1, PRDM9,
CLCN3, SHLD2, RTCB, ATG5, BAG2, ZNF142, PIGW, EAF2, PARD6A, MAPK7, DVL2, TATDN1, CDS2, RIC8A, KIAA0513, HGH1, LRRC8B, SMARCA2, FARP1, MET, UFSP2, TOGARAM1, HASPIN, NFYB, CNIH4,
CDC26, MRPL36, MCM8, ZER1, MYF5, EXOSC1, SLC39A6, PSMD12, EIF4ENIF1, UGDH, ZNF250, XRCC6, GRAMD4, NPAS4, EIF3L, ARRB2, REV1, PPIP5K2, FBF1, ZNF428, HEMK2, PDCD6, CIZ1, DDX42, NOLC1,
POLA1, ZCCHC7, SPCS1, WWOX, CYCS, DDX23, JPT1, MAP3K3, TRMT112, ZNF341, ARHGEF40, NAPEPLD, SLF2, TMEM230, WARS1, SMAD3, ST3GAL2, TMCC1, BASP1, GEMIN4, CMSS1, CR1L, POLR1H, MRS2, XRN2,
TMEM60, TAOK2, SSRP1, RBM17, STAMBPL1, CLCF1, CFDP1, SNORD12, ZDHHC1, TMEM175, GDF15, ARMC9, PMPCA, SLC26A6, TSN, H4C16, MNT, RARA, WIPI1, EXOSC5, TRIM23, ARF1, PBRM1, MTHFR, OARD1,
LIMA1, MRPL12, FOXP4, MDC1, CHERP, FOXO3, RAD18, OLR1, SGSM2, TRAPPC8, VPS4B, GAR1, CNOT9, HELLS, AHCY, RPL21, SCARNA17, HDHD2, TMEM43, ALG10B, RETREG2, TEN1, EIF2B4, MAPKAPK5, SLC71A1,
B9D1, CFL1, MITD1, CASP2, AGO3, BLNK, LAMB1, LFNG, ARFGAP3, CIAO2B, PECR, EIF4E2, H4C14, PRADC1, TMPRSS9, PANK1, TIMM21, ALKBH5, FITM2, HEY2, HDAC10, SCAMP3, ATP6V0E1, MIR5100, TPI1,
PIP4K2A, PPHLN1, FBL, PGAM1, SIRT1, PTRHD1, EPS15L1, PDZD8, BKGD, STUB1, FKBP11, CENPV, MTTP, RPAP1, KRIT1, GOT2, PNISR, TIMM22, PFN1, NUS1, TTC21A, SLC33A1, TPR, IDI1, C16orf90,
TRIM28, GLUD1, CDC37L1, FKBP5, SNU13, IFRD1, INTS12, FAM222B, ACTR1A, TRIM41, CISD3, BCS1L, MIR206, RDH10, KCTD5, BLOC1S2, DUSP7, ALPK1, CAMK2G, UTP23, CHID1, SLC29A2, CCNL1, CDK11B, TANC2,
FAXC, MTCL2, LARP7, MLLT11, HNRNPK, ATG101, GORASP1, DPP7, RPS19BP1, PPP1R8, ATXN7L3B, YWHAH, BAG5, ARSK, AFG2B, MSH6, DAZAP1, RNF4, STX4, NUP54, VGLL4, SNRPA, VRK1, THAP2, RAB10,
XPO7, TUBB6, POLR2F, CCR10, SMIM7, UQCC5, UPRT, BTBD8, PEDS1, NAA60, EIF2S3, AIF1L, GEMIN2, TIGAR, UBA52, ABTB2, HERPUD1, EHBP1L1, GMFB, FRA10AC1, ZNHIT1, KLHL22, PHTF1, MCTS2, NIN,
SNORD72, LUC7L, TOE1, UTP11, TXNDC11, SMYD2, HIPK3, SNORD110, RIOX1, SP1, EN1, TMCO6, DNAJC5, ZDHHC17, VPS50, RAB33B, MYO9B, MRFAP1, MARCHF8, DCLRE1C, KIF20A, NUP205, RNMT, GAS2, MTFP1,
WDR4, ATRAID, NANP, SERPINE1, RNF13, CFAP68, FBXL6, PSMC5, RNF41, VPS51, PIGG, NOXO1, METTL6, GSPT1, TPT1, UBR4, TAF15, EBAG9, RPS18, PBK, PAFAH2, JOSD1, SERHL, SDC1, ZC3H7A,
GDAP2, HOOK2, TOMM22, SPEN, ASS1, DNLZ, COMTD1, FLCN, SVIL, REEP3, RHOQ, ARHGAP1, MTIF2, KTI12, DDX27, VPS52, APIP, TRPC4AP, RBL1, GSTM1, APBA3, MTREX, B3GALT6, NDUFAF8, CCT6A,
MARS1, CHGB, STAM2, NUP37, METAP2, RAD9A, ATP6V1A, WASF1, CPSF3, ADAMTSL4, ARK2N, TNFRSF21, SLC4A7, EIF4G2, JOSD2, NRBF2, RRM1, GATB, TXLNA, MTX2, DDX25, RRS1, DDX47, PCDHGC3, CNPPD1,
JPX, IPO7, TRA2A, SMARCC1, DDX46, SLC25A1, KLF7, DISP2, XXYLT1, FARSB, SH3GL1, LEF1, PNPO, RPL5, SLC10A7, NDUFAF7, NR4A2, ACTL10, SREK1IP1, WDR38, MAPK6, RPL37A, CTBP2, TRIB1, HNRNPAB,
C1QBP, RRP36, CENPM, ABCA1, CGREF1, ZDHHC16, UNG, C17orf100, CALM3, BCKDHA, CTDNEP1, MEX3C, BNIP5, C10orf88, PTPRS, SLC61A1, MTMR6, HARS2, FEN1, AP4E1, AREG, THAP11, SMU1, LCMT2, RDH14,
PTMA, SNORD49B, TMEM102, PAICS, LTBR, DIPK2A, SOCS3, RAB6A, ATF6, ACAA2, MIR20A, RIN1, CHN2, ITGA5, SNORA24, HEATR5A, OIP5, NUP43, CLCA1, PTBP1, NOP9, MRPS31, ARID4A, SELENOK, RER1,
DTYMK, MAGI1, CSRP2, ATG2A, PHLDA1, CERS6, SEC61A2, TBCD, SKA3, MFSD2A, HOXC10, GAREM1, TSKU, MRPS23, SNORA44, AURKB, RPA1, LUC7L3, VMA12, UBXN1, FAM162A, NASP, PKN3, RFC3, ADCK5,
NAA38, MXD3, RUVBL1, ZDHHC24, DDX52, TMC8, VDAC1, NIP7, CISD1, VAC14, S100A13, SUMO2, NDUFB9, ASB15, TBCK, BFAR, CLEC2D, TMEM268, RHEBL1, EPN2, ACSL5, ALOXE3, SLX4IP, GTF2H1, CCDC59,
ECI1, TERF2IP, E2F6, PSMB3, MEAK7, LTA4H, SNORD1C, BANP, RPUSD2, GPR146, MAP2K6, SEC14L5, CINP, KIFC1, TAF5L, LOC102288414, CNN2, ABHD14B, BHLHE41, ZDHHC5, TMEM50A, UROD, SEC23IP, HLTF, ATG4C,
ATG13, CC2D1A, C9orf78, ESCO1, STRA13, HNRNPDL, NUF2, SRP14, THEM6, STT3B, MAN1B1, SLC49A4, LGALS9, UBFD1, SFXN2, PRDM4, ORC5, PIGU, FARP2, LMBRD2, PTPN22, ERGIC3, CLINT1, MIR17, FBXL18,
MIR92A1, RBM15, GADD45B, ERLEC1, H2AX, RPA2, TP53RK, NDUFS7, FMNL3, GPAM, DELE1, API5, CARF, ACTR10, CCDC157, CSNK1A1, SF3B3, GPR180, RFC1, FHOD1, SLC6A9, TRAPPC10, TSLIG1, CHRNA1, DAPK3,
MYL12A, SOS2, MRPS34, PTPA, RTN4, RAD51, KLHL28, KICS2, WDR77, ZNRF2, AFG3L1P, CLCN2, YIF1B, ITGB1BP1, TRMT61A, DDX51, STX12, KIF16B, LETM2, DDX39B, RAP2B, ZNF2, DHX37, BCL2L1, CASTOR1,
GRWD1, ACBD5, ZC3H8, PSMA5, EIF5A2, RPL36A, ADSS2, PTP4A3, BICD1, EIF3A, HEATR6, AGO2, SOX11, SNORA26, ARL6IP5, ZSCAN29, ANAPC7, METTL21A, VPS37C, NDUFA10, PEX2, PDHX, GLI1, NF2, GANAB,
PCBP1, ALMS1, JPT2, SRM, THAP4, GPBP1, ERH, COIL, CCDC15, ZNF451, DYRK3, SMCR8, LAMP1, THOC1, TRMT2A, PHB2, ARPC3, SRR, CCT7, PURA, CD164, PRCC, AATF, OLA1, GLRA1,
TTC4, FBXO4, RUVBL2, SEC13, ARL3, ZC3H4, SLC25A33, METTL8, ATP6V0D1, CRKL, NEDD1, SWSAP1, NEDD8, DKC1, UTP3, PSME3IP1, SLC35H1, CALM2, ERCC6, IER2, ASNS, SNORD104, ZNF106, ATAD2, SMC2,
SUB1, ACTR2, NAPG, H2AZ2, GEMIN6, CLCN4, MTRES1, HMGA1, LMBR1L, A4GALT, B3GALNT2, ZNF706, CEBPZ, SRRT, H1-3, LRRC45, DDX21, TMEM138, KANSL1, PCYOX1L, MMS22L, ZCCHC17, RAPSN, TMX4, SLC5A6,
NOB1, CCDC77, CDK8, CEP290, PGRMC2, ORC3, HSPH1, RPL10A, GOLIM4, VDAC2, NUP188, SPECC1L, TNS3, MAPDA, CCDC87, MRPS9, CENPF, SAFB2, DBF4, FRAT2, LGALS2, RPLP0, TOP3B, TCOF1, NDUFA6,
ABCC5, EIF3G, LAPTM4B, DCAF11, RMND5A, SNHG9, POLR3E, POP7, ARF6, DRG2, FOXC2, IFI35, MRGBP, U2AF2, KDM4B, HAUS1, ZBED6, PRKDC, CDC42, RBBP5, MARK2, TUBA1B, PVT1, SMC3, GMPR2,
SAMHD1, RMI1, BACC1, CHAF1B, UBIAD1, DHRS13, TIMM17A, MRPL23, DYRK1B, OTUD6B, FBXO48, GOLGA5, ODAD3, FBXO38, GORAB, SWI5, KPNA1, FAM171B, ANGPTL6, PEX10, RPL7L1, ASAP1, ING5, FHL2, SNRPE,
P2RX6, SNAP23, KLF10, POLI, UQCC2, ZNF296, MPST, PPM1K, HBP1, MRPL40, PRMT1, MRPS33, PPP1R27, ATP10D, HIRA, VAT1, SNRNP48, C5orf24, CENPN, NT5C3A, ABHD8, TMCO1, CD63, RBM4, SLC39A11,
SRSF1, PPIL3, TOP6BL, GSR, PLEKHA3, RBM8A, ENTPD6, BAZ1B, ALDH18A1, RPL10, H1-0, HMGXB4, SH3GLB1, COX7A2L, TOMM5, ZMAT3, COG5, UTP15, LRRC47, NOP58, PPDPF, INO80E, GCAT, SLC7A6OS, LSM4,
AIMP2, NAGLU, PLA2G12A, GNA13, GSTA5, SMIM19, FANCI, CDIPT, PMS1, CEP68, MKS1, SNORA68, COBLL1, MTBP, TMEM238, KAT7, TGFB2, UBC, ENO3, NDRG1, SNRPD1, HINT3, CDNF, ZNF438, MACO1,
RPL18A, TUT1, RPL3, VCPKMT, PC, SCX, POGLUT3, HIGD2A, PIGT, FDXR, ALG3, EXOSC7, HNRNPUL1, QDPR, CDK7, PPFIA4, HDHD3, LPIN3, PSMD1, PHOSPHO1, MRPL38, TIMM13, CDCA7, FERRY3, NBEAL1,
CAST, CLCN6, HUWE1, AKR1B1, ZNF292, MYH10, ZC3HAV1L, AP2A2, RPS14, UCKL1, RETREG3, ISCU, MCM6, MLEC, CNOT6, LMAN1L, RHBDD1, TXNDC12, METTL17, PWP2, FBXO33, NUP133, SPCS2, SOWAHC, ERI3,
PSME3, NBN, KLF9, PRPF40A, FDX2, ATPAF2, SNRNP200, MIEF2, BCL7C, SNRNP35, CRAT, ZNF593, MCM4, AEBP2, IDH1, GPATCH4, MRPL47, SNORD32A, SIVA1, FPGS, TTC32, YARS1, GLRX5, LSM2, YWHAG,
ARL1, INSIG1, UBQLN1, SNORA65, XPO1, CELA1, TXNDC16, DDOST, CDCA7L, CHMP4B, SUGP2, CUEDC1, SLC30A7, AFDN, LLPH, RTKN, RPL18, ZNF274, SNORD65, UBR5, TMEM17, OXCT1, RBKS, KBTBD4, PA2G4,
SNW1, SRRM1, DNAJB12, MED22, GEMIN5, SF3A3, PDRG1, SYT12, SMG7, ALG8, SOD1, SNX14, STT3A, PPP2R3C, DSN1, TRMT10C, TBX3, LGALS1, CBX5, HPS5, SNORD38A, CWC27, NXN, POLG, ARHGAP35,
CEP41, PRDX3, TRPS1, CNBD2, POLR1A, CDC123, SUPT16H, PIH1D2, TEX14, DNAJC16, PROSER1, MYO10, CLK4, USP20, RANGAP1, MAFG, MRGPRE, JMJD6, RACGAP1, NMNAT2, TSNAX, PDE4A, NME1, G2E3, DOHH,
RMP64, FADS2, DESI1, RABIF, TEFM, SIAH1, SLC25A32, PUS1, DZANK1, ERAP1, SLC25A28, SON, HADHA, NPC1, TBCC, TLCD1, CERS2, NUDT9, MRPL28, SNORA70, CCDC62, IMPACT, RMND5B, MAPKBP1, TOMM34,
PRPF4, GIN1, MCM3AP, PANK2, SCFD2, DTL, TRIM46, RGL2, INTS7, GPN3, TEX30, ERAL1, SNX17, HDLBP, PUSL1, SAFB, OXT, C8orf82, PTGES3, SPRING1, ATP6V0A1, DNAJC13, REX1BD, ZC3H3, SPIRE1

Gene set: MAX_C2C12_mm9_1
